Organism: Homo sapiens
Source: DisGeNET, all sources
Class: Disease or Syndrome

Score below 0.1, mostly text-mined (6):
- ABCA3 (ATP binding cassette subfamily A member 3)
- SFTPB (surfactant protein B)
- SFTPC (surfactant protein C)
- IL10 (interleukin 10)
- SFTPA1 (surfactant protein A1)
- SFTPA2 (surfactant protein A2)

Disease: RDS - infants
UMLS: C2931829
